microRNA set: Alcoholic liver disease
Species: Homo sapiens
Database: miEAA, KEGG mature

microRNAs (1544):
hsa-let-7a-2-3p, hsa-let-7a-3p, hsa-let-7a-5p, hsa-let-7b-3p, hsa-let-7b-5p, hsa-let-7c-3p, hsa-let-7c-5p, hsa-let-7d-5p, hsa-let-7e-5p, hsa-let-7f-1-3p, hsa-let-7f-2-3p, hsa-let-7f-5p, hsa-let-7g-3p, hsa-let-7g-5p, hsa-let-7i-5p, hsa-miR-1-3p, hsa-miR-1-5p, hsa-miR-100-3p, hsa-miR-100-5p, hsa-miR-101-3p, hsa-miR-103a-3p, hsa-miR-103b, hsa-miR-105-5p, hsa-miR-106a-5p, hsa-miR-106b-3p,
hsa-miR-106b-5p, hsa-miR-107, hsa-miR-10a-3p, hsa-miR-10a-5p, hsa-miR-10b-3p, hsa-miR-10b-5p, hsa-miR-1178-3p, hsa-miR-1178-5p, hsa-miR-1179, hsa-miR-1182, hsa-miR-1183, hsa-miR-1185-1-3p, hsa-miR-1185-2-3p, hsa-miR-1193, hsa-miR-1199-3p, hsa-miR-1199-5p, hsa-miR-1206, hsa-miR-1207-5p, hsa-miR-1208, hsa-miR-122-5p, hsa-miR-1224-3p, hsa-miR-1225-3p, hsa-miR-1226-3p, hsa-miR-1226-5p, hsa-miR-1227-3p,
hsa-miR-1227-5p, hsa-miR-1228-3p, hsa-miR-1229-3p, hsa-miR-122b-3p, hsa-miR-122b-5p, hsa-miR-1233-3p, hsa-miR-1233-5p, hsa-miR-1234-3p, hsa-miR-1236-3p, hsa-miR-124-3p, hsa-miR-1243, hsa-miR-1245a, hsa-miR-1246, hsa-miR-1247-3p, hsa-miR-1249-5p, hsa-miR-1250-3p, hsa-miR-1251-3p, hsa-miR-1251-5p, hsa-miR-1252-3p, hsa-miR-1252-5p, hsa-miR-1253, hsa-miR-1255b-2-3p, hsa-miR-1257, hsa-miR-125a-3p, hsa-miR-125a-5p,
hsa-miR-125b-1-3p, hsa-miR-125b-5p, hsa-miR-126-3p, hsa-miR-126-5p, hsa-miR-1260a, hsa-miR-1260b, hsa-miR-1261, hsa-miR-1264, hsa-miR-1265, hsa-miR-1267, hsa-miR-1268a, hsa-miR-1269a, hsa-miR-1269b, hsa-miR-127-5p, hsa-miR-1271-5p, hsa-miR-1272, hsa-miR-1273h-3p, hsa-miR-1273h-5p, hsa-miR-1276, hsa-miR-1277-5p, hsa-miR-128-1-5p, hsa-miR-128-2-5p, hsa-miR-128-3p, hsa-miR-1281, hsa-miR-1282,
hsa-miR-1283, hsa-miR-1284, hsa-miR-1285-3p, hsa-miR-1286, hsa-miR-1288-3p, hsa-miR-1288-5p, hsa-miR-1289, hsa-miR-129-1-3p, hsa-miR-129-2-3p, hsa-miR-129-5p, hsa-miR-1292-5p, hsa-miR-1293, hsa-miR-1294, hsa-miR-1295b-3p, hsa-miR-1296-3p, hsa-miR-1296-5p, hsa-miR-1297, hsa-miR-1298-5p, hsa-miR-1299, hsa-miR-1301-5p, hsa-miR-1303, hsa-miR-1304-3p, hsa-miR-1304-5p, hsa-miR-1305, hsa-miR-1306-5p,
hsa-miR-1307-3p, hsa-miR-130a-3p, hsa-miR-130b-3p, hsa-miR-130b-5p, hsa-miR-132-3p, hsa-miR-132-5p, hsa-miR-1321, hsa-miR-1322, hsa-miR-1324, hsa-miR-133b, hsa-miR-1343-3p, hsa-miR-1343-5p, hsa-miR-135a-3p, hsa-miR-135a-5p, hsa-miR-135b-5p, hsa-miR-136-5p, hsa-miR-137-3p, hsa-miR-138-5p, hsa-miR-139-5p, hsa-miR-140-3p, hsa-miR-141-3p, hsa-miR-142-3p, hsa-miR-142-5p, hsa-miR-143-3p, hsa-miR-143-5p,
hsa-miR-145-3p, hsa-miR-145-5p, hsa-miR-1468-3p, hsa-miR-146a-3p, hsa-miR-146a-5p, hsa-miR-146b-3p, hsa-miR-146b-5p, hsa-miR-147a, hsa-miR-148a-3p, hsa-miR-148a-5p, hsa-miR-148b-3p, hsa-miR-149-3p, hsa-miR-149-5p, hsa-miR-150-3p, hsa-miR-150-5p, hsa-miR-151a-3p, hsa-miR-151a-5p, hsa-miR-151b, hsa-miR-152-3p, hsa-miR-153-3p, hsa-miR-153-5p, hsa-miR-154-3p, hsa-miR-155-3p, hsa-miR-155-5p, hsa-miR-15a-3p,
hsa-miR-15a-5p, hsa-miR-15b-3p, hsa-miR-15b-5p, hsa-miR-16-1-3p, hsa-miR-16-2-3p, hsa-miR-16-5p, hsa-miR-17-5p, hsa-miR-181a-2-3p, hsa-miR-181a-5p, hsa-miR-181b-2-3p, hsa-miR-181b-5p, hsa-miR-181c-5p, hsa-miR-181d-5p, hsa-miR-182-3p, hsa-miR-182-5p, hsa-miR-1827, hsa-miR-183-3p, hsa-miR-183-5p, hsa-miR-184, hsa-miR-185-3p, hsa-miR-185-5p, hsa-miR-186-3p, hsa-miR-186-5p, hsa-miR-187-3p, hsa-miR-188-3p,
hsa-miR-188-5p, hsa-miR-18a-5p, hsa-miR-18b-5p, hsa-miR-1909-3p, hsa-miR-190a-3p, hsa-miR-190a-5p, hsa-miR-190b-5p, hsa-miR-1910-3p, hsa-miR-1910-5p, hsa-miR-1914-3p, hsa-miR-1915-3p, hsa-miR-1915-5p, hsa-miR-192-3p, hsa-miR-192-5p, hsa-miR-193a-3p, hsa-miR-193b-3p, hsa-miR-194-3p, hsa-miR-195-3p, hsa-miR-195-5p, hsa-miR-196a-3p, hsa-miR-196a-5p, hsa-miR-196b-5p, hsa-miR-197-3p, hsa-miR-1972, hsa-miR-1976,
hsa-miR-198, hsa-miR-199a-3p, hsa-miR-199a-5p, hsa-miR-199b-3p, hsa-miR-199b-5p, hsa-miR-19a-3p, hsa-miR-19b-1-5p, hsa-miR-19b-3p, hsa-miR-200a-3p, hsa-miR-200a-5p, hsa-miR-200b-3p, hsa-miR-200c-3p, hsa-miR-202-3p, hsa-miR-203a-3p, hsa-miR-203b-3p, hsa-miR-203b-5p, hsa-miR-204-3p, hsa-miR-204-5p, hsa-miR-205-5p, hsa-miR-2054, hsa-miR-206, hsa-miR-208a-3p, hsa-miR-208a-5p, hsa-miR-208b-3p, hsa-miR-208b-5p,
hsa-miR-20a-5p, hsa-miR-20b-3p, hsa-miR-20b-5p, hsa-miR-21-3p, hsa-miR-21-5p, hsa-miR-211-3p, hsa-miR-211-5p, hsa-miR-2110, hsa-miR-2113, hsa-miR-2114-3p, hsa-miR-2116-3p, hsa-miR-212-3p, hsa-miR-212-5p, hsa-miR-214-3p, hsa-miR-214-5p, hsa-miR-215-3p, hsa-miR-215-5p, hsa-miR-216a-5p, hsa-miR-216b-3p, hsa-miR-216b-5p, hsa-miR-217-5p, hsa-miR-218-1-3p, hsa-miR-218-5p, hsa-miR-219a-2-3p, hsa-miR-219b-3p,
hsa-miR-22-3p, hsa-miR-221-3p, hsa-miR-222-3p, hsa-miR-222-5p, hsa-miR-223-3p, hsa-miR-223-5p, hsa-miR-224-5p, hsa-miR-2276-3p, hsa-miR-2276-5p, hsa-miR-2278, hsa-miR-2392, hsa-miR-23a-3p, hsa-miR-23a-5p, hsa-miR-23b-3p, hsa-miR-23b-5p, hsa-miR-24-3p, hsa-miR-2467-3p, hsa-miR-25-3p, hsa-miR-25-5p, hsa-miR-2682-3p, hsa-miR-2682-5p, hsa-miR-26a-1-3p, hsa-miR-26a-2-3p, hsa-miR-26a-5p, hsa-miR-26b-3p,
hsa-miR-26b-5p, hsa-miR-27a-3p, hsa-miR-27a-5p, hsa-miR-27b-3p, hsa-miR-27b-5p, hsa-miR-28-5p, hsa-miR-2861, hsa-miR-296-5p, hsa-miR-297, hsa-miR-298, hsa-miR-299-3p, hsa-miR-29a-3p, hsa-miR-29a-5p, hsa-miR-29b-1-5p, hsa-miR-29b-3p, hsa-miR-29c-3p, hsa-miR-300, hsa-miR-301a-3p, hsa-miR-301a-5p, hsa-miR-301b-3p, hsa-miR-301b-5p, hsa-miR-302a-3p, hsa-miR-302a-5p, hsa-miR-302b-3p, hsa-miR-302b-5p,
hsa-miR-302c-3p, hsa-miR-302c-5p, hsa-miR-302d-3p, hsa-miR-302d-5p, hsa-miR-302e, hsa-miR-302f, hsa-miR-3064-3p, hsa-miR-3065-3p, hsa-miR-3074-5p, hsa-miR-30a-3p, hsa-miR-30a-5p, hsa-miR-30b-3p, hsa-miR-30b-5p, hsa-miR-30c-1-3p, hsa-miR-30c-2-3p, hsa-miR-30c-5p, hsa-miR-30d-3p, hsa-miR-30d-5p, hsa-miR-30e-3p, hsa-miR-30e-5p, hsa-miR-31-3p, hsa-miR-31-5p, hsa-miR-3117-3p, hsa-miR-3119, hsa-miR-3120-3p,
hsa-miR-3121-5p, hsa-miR-3122, hsa-miR-3123, hsa-miR-3124-3p, hsa-miR-3125, hsa-miR-3126-5p, hsa-miR-3129-5p, hsa-miR-3130-3p, hsa-miR-3133, hsa-miR-3134, hsa-miR-3135a, hsa-miR-3135b, hsa-miR-3136-5p, hsa-miR-3137, hsa-miR-3139, hsa-miR-3140-5p, hsa-miR-3144-3p, hsa-miR-3147, hsa-miR-3148, hsa-miR-3149, hsa-miR-3150a-3p, hsa-miR-3150b-3p, hsa-miR-3151-5p, hsa-miR-3152-3p, hsa-miR-3152-5p,
hsa-miR-3153, hsa-miR-3154, hsa-miR-3155a, hsa-miR-3155b, hsa-miR-3156-3p, hsa-miR-3157-5p, hsa-miR-3160-3p, hsa-miR-3160-5p, hsa-miR-3161, hsa-miR-3162-3p, hsa-miR-3162-5p, hsa-miR-3163, hsa-miR-3164, hsa-miR-3165, hsa-miR-3166, hsa-miR-3169, hsa-miR-3170, hsa-miR-3173-3p, hsa-miR-3174, hsa-miR-3175, hsa-miR-3177-3p, hsa-miR-3177-5p, hsa-miR-3178, hsa-miR-3179, hsa-miR-3182,
hsa-miR-3184-5p, hsa-miR-3185, hsa-miR-3187-3p, hsa-miR-3187-5p, hsa-miR-3188, hsa-miR-3189-5p, hsa-miR-3190-3p, hsa-miR-3190-5p, hsa-miR-3191-3p, hsa-miR-3191-5p, hsa-miR-3192-5p, hsa-miR-3198, hsa-miR-3199, hsa-miR-32-3p, hsa-miR-32-5p, hsa-miR-3202, hsa-miR-320a-3p, hsa-miR-320e, hsa-miR-323a-5p, hsa-miR-323b-3p, hsa-miR-323b-5p, hsa-miR-324-3p, hsa-miR-324-5p, hsa-miR-326, hsa-miR-328-3p,
hsa-miR-328-5p, hsa-miR-329-3p, hsa-miR-330-5p, hsa-miR-331-3p, hsa-miR-335-3p, hsa-miR-335-5p, hsa-miR-338-3p, hsa-miR-338-5p, hsa-miR-339-3p, hsa-miR-339-5p, hsa-miR-33a-3p, hsa-miR-33a-5p, hsa-miR-33b-5p, hsa-miR-340-5p, hsa-miR-342-3p, hsa-miR-342-5p, hsa-miR-346, hsa-miR-34a-3p, hsa-miR-34a-5p, hsa-miR-34b-3p, hsa-miR-34b-5p, hsa-miR-34c-3p, hsa-miR-34c-5p, hsa-miR-3606-3p, hsa-miR-3606-5p,
hsa-miR-3609, hsa-miR-361-3p, hsa-miR-361-5p, hsa-miR-3612, hsa-miR-3613-3p, hsa-miR-3613-5p, hsa-miR-3614-3p, hsa-miR-3614-5p, hsa-miR-3615, hsa-miR-3617-5p, hsa-miR-3619-5p, hsa-miR-362-3p, hsa-miR-362-5p, hsa-miR-3622a-3p, hsa-miR-3622b-3p, hsa-miR-363-3p, hsa-miR-363-5p, hsa-miR-3646, hsa-miR-3648, hsa-miR-3650, hsa-miR-3652, hsa-miR-3658, hsa-miR-3659, hsa-miR-365a-3p, hsa-miR-365a-5p,
hsa-miR-365b-3p, hsa-miR-365b-5p, hsa-miR-3661, hsa-miR-3662, hsa-miR-3663-5p, hsa-miR-3664-3p, hsa-miR-3665, hsa-miR-3666, hsa-miR-3667-3p, hsa-miR-3667-5p, hsa-miR-3668, hsa-miR-367-3p, hsa-miR-367-5p, hsa-miR-3671, hsa-miR-3672, hsa-miR-3674, hsa-miR-3678-3p, hsa-miR-3678-5p, hsa-miR-3679-3p, hsa-miR-3680-3p, hsa-miR-3680-5p, hsa-miR-3682-5p, hsa-miR-3685, hsa-miR-3688-3p, hsa-miR-3688-5p,
hsa-miR-3689a-3p, hsa-miR-3689b-3p, hsa-miR-3689c, hsa-miR-3689d, hsa-miR-369-3p, hsa-miR-3690, hsa-miR-3691-5p, hsa-miR-3692-3p, hsa-miR-370-3p, hsa-miR-3714, hsa-miR-371a-5p, hsa-miR-371b-5p, hsa-miR-372-3p, hsa-miR-372-5p, hsa-miR-373-3p, hsa-miR-373-5p, hsa-miR-374a-3p, hsa-miR-374a-5p, hsa-miR-374b-3p, hsa-miR-374b-5p, hsa-miR-375-3p, hsa-miR-376a-3p, hsa-miR-376a-5p, hsa-miR-376b-3p, hsa-miR-376c-3p,
hsa-miR-377-3p, hsa-miR-377-5p, hsa-miR-378a-3p, hsa-miR-378a-5p, hsa-miR-378b, hsa-miR-378c, hsa-miR-378d, hsa-miR-378e, hsa-miR-378f, hsa-miR-378h, hsa-miR-378i, hsa-miR-380-5p, hsa-miR-381-3p, hsa-miR-382-3p, hsa-miR-382-5p, hsa-miR-383-3p, hsa-miR-383-5p, hsa-miR-384, hsa-miR-3907, hsa-miR-3908, hsa-miR-3911, hsa-miR-3913-5p, hsa-miR-3914, hsa-miR-3916, hsa-miR-3919,
hsa-miR-3921, hsa-miR-3922-5p, hsa-miR-3924, hsa-miR-3925-5p, hsa-miR-3926, hsa-miR-3927-3p, hsa-miR-3927-5p, hsa-miR-3928-3p, hsa-miR-3928-5p, hsa-miR-3929, hsa-miR-3934-3p, hsa-miR-3934-5p, hsa-miR-3936, hsa-miR-3938, hsa-miR-3940-3p, hsa-miR-3940-5p, hsa-miR-3941, hsa-miR-3942-5p, hsa-miR-3944-5p, hsa-miR-3973, hsa-miR-3976, hsa-miR-3978, hsa-miR-409-3p, hsa-miR-409-5p, hsa-miR-410-3p,
hsa-miR-410-5p, hsa-miR-411-5p, hsa-miR-421, hsa-miR-422a, hsa-miR-423-3p, hsa-miR-423-5p, hsa-miR-424-3p, hsa-miR-424-5p, hsa-miR-425-3p, hsa-miR-425-5p, hsa-miR-4251, hsa-miR-4252, hsa-miR-4254, hsa-miR-4255, hsa-miR-4258, hsa-miR-4260, hsa-miR-4261, hsa-miR-4262, hsa-miR-4264, hsa-miR-4265, hsa-miR-4267, hsa-miR-4269, hsa-miR-4270, hsa-miR-4271, hsa-miR-4275,
hsa-miR-4276, hsa-miR-4279, hsa-miR-4280, hsa-miR-4282, hsa-miR-4284, hsa-miR-4286, hsa-miR-4287, hsa-miR-429, hsa-miR-4290, hsa-miR-4292, hsa-miR-4293, hsa-miR-4294, hsa-miR-4295, hsa-miR-4296, hsa-miR-4299, hsa-miR-4300, hsa-miR-4301, hsa-miR-4303, hsa-miR-4306, hsa-miR-4308, hsa-miR-4309, hsa-miR-4311, hsa-miR-4314, hsa-miR-4316, hsa-miR-4318,
hsa-miR-432-3p, hsa-miR-432-5p, hsa-miR-4320, hsa-miR-4322, hsa-miR-4325, hsa-miR-4327, hsa-miR-4328, hsa-miR-4329, hsa-miR-433-3p, hsa-miR-4330, hsa-miR-4418, hsa-miR-4421, hsa-miR-4423-5p, hsa-miR-4425, hsa-miR-4426, hsa-miR-4430, hsa-miR-4432, hsa-miR-4433a-3p, hsa-miR-4433b-3p, hsa-miR-4433b-5p, hsa-miR-4434, hsa-miR-4435, hsa-miR-4436a, hsa-miR-4436b-3p, hsa-miR-4436b-5p,
hsa-miR-4438, hsa-miR-4439, hsa-miR-4441, hsa-miR-4447, hsa-miR-4451, hsa-miR-4454, hsa-miR-4455, hsa-miR-4456, hsa-miR-4458, hsa-miR-4464, hsa-miR-4465, hsa-miR-4466, hsa-miR-4468, hsa-miR-4469, hsa-miR-4471, hsa-miR-4472, hsa-miR-4474-3p, hsa-miR-4474-5p, hsa-miR-4478, hsa-miR-448, hsa-miR-4480, hsa-miR-4481, hsa-miR-4482-3p, hsa-miR-4483, hsa-miR-4485-5p,
hsa-miR-4486, hsa-miR-4487, hsa-miR-4491, hsa-miR-4496, hsa-miR-449a, hsa-miR-449b-5p, hsa-miR-449c-5p, hsa-miR-4500, hsa-miR-4502, hsa-miR-4505, hsa-miR-450a-1-3p, hsa-miR-450a-2-3p, hsa-miR-450b-5p, hsa-miR-4510, hsa-miR-4511, hsa-miR-4512, hsa-miR-4513, hsa-miR-4515, hsa-miR-4516, hsa-miR-4517, hsa-miR-4519, hsa-miR-451a, hsa-miR-451b, hsa-miR-452-5p, hsa-miR-4520-3p,
hsa-miR-4522, hsa-miR-4524a-3p, hsa-miR-4524a-5p, hsa-miR-4524b-3p, hsa-miR-4524b-5p, hsa-miR-4525, hsa-miR-4530, hsa-miR-4531, hsa-miR-4533, hsa-miR-4534, hsa-miR-4537, hsa-miR-454-3p, hsa-miR-455-3p, hsa-miR-4632-5p, hsa-miR-4633-3p, hsa-miR-4633-5p, hsa-miR-4635, hsa-miR-4636, hsa-miR-4637, hsa-miR-4638-3p, hsa-miR-4638-5p, hsa-miR-4639-3p, hsa-miR-4643, hsa-miR-4644, hsa-miR-4646-3p,
hsa-miR-4646-5p, hsa-miR-4647, hsa-miR-4649-3p, hsa-miR-4649-5p, hsa-miR-4650-5p, hsa-miR-4651, hsa-miR-4653-5p, hsa-miR-4657, hsa-miR-4658, hsa-miR-4659a-3p, hsa-miR-4659b-3p, hsa-miR-466, hsa-miR-4660, hsa-miR-4662a-3p, hsa-miR-4662b, hsa-miR-4663, hsa-miR-4664-5p, hsa-miR-4665-3p, hsa-miR-4666a-3p, hsa-miR-4666a-5p, hsa-miR-4666b, hsa-miR-4667-3p, hsa-miR-4668-3p, hsa-miR-4668-5p, hsa-miR-4670-3p,
hsa-miR-4672, hsa-miR-4677-3p, hsa-miR-4678, hsa-miR-4680-3p, hsa-miR-4680-5p, hsa-miR-4684-5p, hsa-miR-4685-3p, hsa-miR-4685-5p, hsa-miR-4689, hsa-miR-4690-3p, hsa-miR-4690-5p, hsa-miR-4691-3p, hsa-miR-4691-5p, hsa-miR-4693-5p, hsa-miR-4694-3p, hsa-miR-4694-5p, hsa-miR-4698, hsa-miR-4699-5p, hsa-miR-4701-5p, hsa-miR-4703-3p, hsa-miR-4703-5p, hsa-miR-4704-3p, hsa-miR-4705, hsa-miR-4707-3p, hsa-miR-4708-5p,
hsa-miR-4709-3p, hsa-miR-4709-5p, hsa-miR-4710, hsa-miR-4711-3p, hsa-miR-4711-5p, hsa-miR-4712-3p, hsa-miR-4713-5p, hsa-miR-4714-3p, hsa-miR-4715-3p, hsa-miR-4715-5p, hsa-miR-4716-3p, hsa-miR-4717-5p, hsa-miR-4719, hsa-miR-4720-3p, hsa-miR-4722-3p, hsa-miR-4722-5p, hsa-miR-4723-5p, hsa-miR-4724-5p, hsa-miR-4725-3p, hsa-miR-4725-5p, hsa-miR-4726-3p, hsa-miR-4727-5p, hsa-miR-4728-5p, hsa-miR-4729, hsa-miR-4731-3p,
hsa-miR-4731-5p, hsa-miR-4732-5p, hsa-miR-4733-3p, hsa-miR-4733-5p, hsa-miR-4735-3p, hsa-miR-4735-5p, hsa-miR-4736, hsa-miR-4738-3p, hsa-miR-4739, hsa-miR-4740-5p, hsa-miR-4742-3p, hsa-miR-4743-5p, hsa-miR-4745-5p, hsa-miR-4746-3p, hsa-miR-4747-5p, hsa-miR-4748, hsa-miR-4749-3p, hsa-miR-4753-3p, hsa-miR-4753-5p, hsa-miR-4755-3p, hsa-miR-4755-5p, hsa-miR-4756-3p, hsa-miR-4756-5p, hsa-miR-4757-3p, hsa-miR-4757-5p,
hsa-miR-4758-3p, hsa-miR-4759, hsa-miR-4760-5p, hsa-miR-4761-5p, hsa-miR-4762-5p, hsa-miR-4763-3p, hsa-miR-4764-5p, hsa-miR-4765, hsa-miR-4766-3p, hsa-miR-4768-3p, hsa-miR-4768-5p, hsa-miR-4769-3p, hsa-miR-4770, hsa-miR-4771, hsa-miR-4772-3p, hsa-miR-4773, hsa-miR-4774-3p, hsa-miR-4775, hsa-miR-4776-3p, hsa-miR-4777-5p, hsa-miR-4779, hsa-miR-4781-3p, hsa-miR-4782-5p, hsa-miR-4784, hsa-miR-4786-3p,
hsa-miR-4786-5p, hsa-miR-4789-3p, hsa-miR-4789-5p, hsa-miR-4793-3p, hsa-miR-4793-5p, hsa-miR-4795-3p, hsa-miR-4795-5p, hsa-miR-4796-3p, hsa-miR-4797-3p, hsa-miR-4797-5p, hsa-miR-4798-3p, hsa-miR-4801, hsa-miR-4802-3p, hsa-miR-4803, hsa-miR-4804-3p, hsa-miR-483-3p, hsa-miR-484, hsa-miR-485-3p, hsa-miR-485-5p, hsa-miR-486-3p, hsa-miR-486-5p, hsa-miR-487a-3p, hsa-miR-488-3p, hsa-miR-488-5p, hsa-miR-489-3p,
hsa-miR-490-3p, hsa-miR-491-3p, hsa-miR-491-5p, hsa-miR-493-3p, hsa-miR-493-5p, hsa-miR-494-3p, hsa-miR-494-5p, hsa-miR-495-3p, hsa-miR-495-5p, hsa-miR-496, hsa-miR-497-3p, hsa-miR-497-5p, hsa-miR-498-5p, hsa-miR-499a-3p, hsa-miR-499a-5p, hsa-miR-499b-3p, hsa-miR-499b-5p, hsa-miR-5000-3p, hsa-miR-5000-5p, hsa-miR-5001-3p, hsa-miR-5002-5p, hsa-miR-5004-3p, hsa-miR-5004-5p, hsa-miR-5006-3p, hsa-miR-5006-5p,
hsa-miR-5009-3p, hsa-miR-500a-3p, hsa-miR-500a-5p, hsa-miR-500b-5p, hsa-miR-501-5p, hsa-miR-5010-3p, hsa-miR-5010-5p, hsa-miR-5011-3p, hsa-miR-5011-5p, hsa-miR-503-3p, hsa-miR-503-5p, hsa-miR-504-3p, hsa-miR-504-5p, hsa-miR-505-3p, hsa-miR-506-5p, hsa-miR-507, hsa-miR-508-3p, hsa-miR-508-5p, hsa-miR-5087, hsa-miR-5089-5p, hsa-miR-509-3-5p, hsa-miR-509-5p, hsa-miR-510-3p, hsa-miR-5100, hsa-miR-511-3p,
hsa-miR-511-5p, hsa-miR-512-3p, hsa-miR-512-5p, hsa-miR-513a-3p, hsa-miR-513a-5p, hsa-miR-513b-5p, hsa-miR-513c-3p, hsa-miR-513c-5p, hsa-miR-514a-3p, hsa-miR-514b-3p, hsa-miR-514b-5p, hsa-miR-515-5p, hsa-miR-516b-5p, hsa-miR-517-5p, hsa-miR-5186, hsa-miR-5187-5p, hsa-miR-5189-5p, hsa-miR-518a-5p, hsa-miR-518c-5p, hsa-miR-518d-5p, hsa-miR-518e-5p, hsa-miR-518f-5p, hsa-miR-5190, hsa-miR-5191, hsa-miR-5192,
hsa-miR-5193, hsa-miR-5194, hsa-miR-5195-5p, hsa-miR-5196-3p, hsa-miR-5196-5p, hsa-miR-5197-3p, hsa-miR-5197-5p, hsa-miR-519a-3p, hsa-miR-519a-5p, hsa-miR-519b-3p, hsa-miR-519b-5p, hsa-miR-519c-3p, hsa-miR-519c-5p, hsa-miR-519d-3p, hsa-miR-519e-5p, hsa-miR-520a-3p, hsa-miR-520a-5p, hsa-miR-520b-3p, hsa-miR-520c-3p, hsa-miR-520c-5p, hsa-miR-520d-3p, hsa-miR-520d-5p, hsa-miR-520e-3p, hsa-miR-520f-3p, hsa-miR-520g-3p,
hsa-miR-520g-5p, hsa-miR-520h, hsa-miR-522-5p, hsa-miR-523-5p, hsa-miR-524-5p, hsa-miR-525-5p, hsa-miR-526a-5p, hsa-miR-526b-3p, hsa-miR-526b-5p, hsa-miR-527, hsa-miR-532-3p, hsa-miR-532-5p, hsa-miR-539-3p, hsa-miR-539-5p, hsa-miR-541-3p, hsa-miR-541-5p, hsa-miR-542-3p, hsa-miR-543, hsa-miR-544a, hsa-miR-544b, hsa-miR-545-3p, hsa-miR-548a-5p, hsa-miR-548aa, hsa-miR-548ab, hsa-miR-548ac,
hsa-miR-548ad-5p, hsa-miR-548ae-5p, hsa-miR-548ah-5p, hsa-miR-548aj-5p, hsa-miR-548ak, hsa-miR-548am-5p, hsa-miR-548an, hsa-miR-548ap-3p, hsa-miR-548ap-5p, hsa-miR-548aq-5p, hsa-miR-548ar-5p, hsa-miR-548as-5p, hsa-miR-548at-5p, hsa-miR-548au-3p, hsa-miR-548au-5p, hsa-miR-548av-3p, hsa-miR-548av-5p, hsa-miR-548aw, hsa-miR-548ay-5p, hsa-miR-548b-5p, hsa-miR-548bb-3p, hsa-miR-548bb-5p, hsa-miR-548c-3p, hsa-miR-548c-5p, hsa-miR-548d-3p,
hsa-miR-548d-5p, hsa-miR-548e-5p, hsa-miR-548f-5p, hsa-miR-548g-3p, hsa-miR-548g-5p, hsa-miR-548h-3p, hsa-miR-548h-5p, hsa-miR-548i, hsa-miR-548j-5p, hsa-miR-548k, hsa-miR-548l, hsa-miR-548m, hsa-miR-548n, hsa-miR-548o-5p, hsa-miR-548s, hsa-miR-548t-3p, hsa-miR-548u, hsa-miR-548v, hsa-miR-548w, hsa-miR-548x-5p, hsa-miR-548y, hsa-miR-548z, hsa-miR-549a-3p, hsa-miR-550b-2-5p, hsa-miR-551b-5p,
hsa-miR-552-3p, hsa-miR-552-5p, hsa-miR-556-5p, hsa-miR-557, hsa-miR-5571-3p, hsa-miR-5571-5p, hsa-miR-5572, hsa-miR-558, hsa-miR-5580-3p, hsa-miR-5581-3p, hsa-miR-5582-5p, hsa-miR-5584-5p, hsa-miR-5585-3p, hsa-miR-5586-3p, hsa-miR-5587-5p, hsa-miR-5589-3p, hsa-miR-5589-5p, hsa-miR-559, hsa-miR-5590-3p, hsa-miR-5591-5p, hsa-miR-561-3p, hsa-miR-561-5p, hsa-miR-562, hsa-miR-563, hsa-miR-567,
hsa-miR-568, hsa-miR-5680, hsa-miR-5681b, hsa-miR-5682, hsa-miR-5683, hsa-miR-5685, hsa-miR-5687, hsa-miR-5688, hsa-miR-569, hsa-miR-5690, hsa-miR-5691, hsa-miR-5692a, hsa-miR-5692b, hsa-miR-5692c, hsa-miR-5694, hsa-miR-5696, hsa-miR-5697, hsa-miR-5698, hsa-miR-5699-3p, hsa-miR-5699-5p, hsa-miR-5703, hsa-miR-5704, hsa-miR-5706, hsa-miR-5707, hsa-miR-574-5p,
hsa-miR-576-3p, hsa-miR-578, hsa-miR-5787, hsa-miR-579-3p, hsa-miR-580-3p, hsa-miR-582-3p, hsa-miR-582-5p, hsa-miR-583, hsa-miR-585-5p, hsa-miR-588, hsa-miR-589-3p, hsa-miR-590-3p, hsa-miR-590-5p, hsa-miR-591, hsa-miR-592, hsa-miR-593-3p, hsa-miR-593-5p, hsa-miR-595, hsa-miR-596, hsa-miR-597-3p, hsa-miR-597-5p, hsa-miR-599, hsa-miR-603, hsa-miR-605-5p, hsa-miR-606,
hsa-miR-6069, hsa-miR-607, hsa-miR-6071, hsa-miR-6072, hsa-miR-6073, hsa-miR-6076, hsa-miR-6077, hsa-miR-6079, hsa-miR-608, hsa-miR-6080, hsa-miR-6081, hsa-miR-6083, hsa-miR-6086, hsa-miR-6088, hsa-miR-6089, hsa-miR-610, hsa-miR-612, hsa-miR-6124, hsa-miR-6127, hsa-miR-6129, hsa-miR-6130, hsa-miR-6133, hsa-miR-6134, hsa-miR-615-3p, hsa-miR-616-3p,
hsa-miR-616-5p, hsa-miR-619-5p, hsa-miR-621, hsa-miR-623, hsa-miR-624-3p, hsa-miR-625-3p, hsa-miR-625-5p, hsa-miR-627-3p, hsa-miR-628-5p, hsa-miR-629-3p, hsa-miR-630, hsa-miR-631, hsa-miR-633, hsa-miR-634, hsa-miR-635, hsa-miR-636, hsa-miR-637, hsa-miR-640, hsa-miR-641, hsa-miR-642a-3p, hsa-miR-642a-5p, hsa-miR-642b-3p, hsa-miR-642b-5p, hsa-miR-643, hsa-miR-644a,
hsa-miR-645, hsa-miR-646, hsa-miR-6499-3p, hsa-miR-6499-5p, hsa-miR-650, hsa-miR-6500-3p, hsa-miR-6500-5p, hsa-miR-6501-3p, hsa-miR-6501-5p, hsa-miR-6502-5p, hsa-miR-6503-3p, hsa-miR-6504-3p, hsa-miR-6505-3p, hsa-miR-6506-5p, hsa-miR-6509-3p, hsa-miR-651-3p, hsa-miR-651-5p, hsa-miR-6510-3p, hsa-miR-6510-5p, hsa-miR-6511a-3p, hsa-miR-6511a-5p, hsa-miR-6511b-3p, hsa-miR-6512-3p, hsa-miR-6513-5p, hsa-miR-6514-3p,
hsa-miR-6514-5p, hsa-miR-6515-3p, hsa-miR-6516-3p, hsa-miR-6516-5p, hsa-miR-652-3p, hsa-miR-653-3p, hsa-miR-654-3p, hsa-miR-654-5p, hsa-miR-655-5p, hsa-miR-657, hsa-miR-658, hsa-miR-660-3p, hsa-miR-661, hsa-miR-662, hsa-miR-663b, hsa-miR-664a-3p, hsa-miR-664b-3p, hsa-miR-665, hsa-miR-668-3p, hsa-miR-671-5p, hsa-miR-6715a-3p, hsa-miR-6715b-3p, hsa-miR-6715b-5p, hsa-miR-6716-5p, hsa-miR-6718-5p,
hsa-miR-6720-5p, hsa-miR-6721-5p, hsa-miR-6722-3p, hsa-miR-6722-5p, hsa-miR-6726-5p, hsa-miR-6727-3p, hsa-miR-6729-5p, hsa-miR-6730-5p, hsa-miR-6731-5p, hsa-miR-6732-3p, hsa-miR-6733-5p, hsa-miR-6734-3p, hsa-miR-6734-5p, hsa-miR-6735-3p, hsa-miR-6735-5p, hsa-miR-6736-3p, hsa-miR-6737-5p, hsa-miR-6738-5p, hsa-miR-6739-5p, hsa-miR-6740-3p, hsa-miR-6740-5p, hsa-miR-6741-3p, hsa-miR-6742-5p, hsa-miR-6744-3p, hsa-miR-6745,
hsa-miR-6746-5p, hsa-miR-6747-3p, hsa-miR-6747-5p, hsa-miR-6748-3p, hsa-miR-6748-5p, hsa-miR-6749-3p, hsa-miR-675-3p, hsa-miR-675-5p, hsa-miR-6750-5p, hsa-miR-6751-3p, hsa-miR-6754-5p, hsa-miR-6756-5p, hsa-miR-6757-3p, hsa-miR-6757-5p, hsa-miR-6758-5p, hsa-miR-6759-3p, hsa-miR-676-5p, hsa-miR-6760-3p, hsa-miR-6760-5p, hsa-miR-6761-5p, hsa-miR-6762-5p, hsa-miR-6763-5p, hsa-miR-6764-3p, hsa-miR-6764-5p, hsa-miR-6765-3p,
hsa-miR-6765-5p, hsa-miR-6766-5p, hsa-miR-6768-3p, hsa-miR-6768-5p, hsa-miR-6769a-3p, hsa-miR-6769a-5p, hsa-miR-6769b-5p, hsa-miR-6770-5p, hsa-miR-6771-3p, hsa-miR-6771-5p, hsa-miR-6773-3p, hsa-miR-6774-5p, hsa-miR-6776-5p, hsa-miR-6777-3p, hsa-miR-6778-3p, hsa-miR-6778-5p, hsa-miR-6779-5p, hsa-miR-6780a-3p, hsa-miR-6780a-5p, hsa-miR-6780b-5p, hsa-miR-6781-3p, hsa-miR-6781-5p, hsa-miR-6782-5p, hsa-miR-6783-3p, hsa-miR-6783-5p,
hsa-miR-6785-5p, hsa-miR-6787-3p, hsa-miR-6788-3p, hsa-miR-6788-5p, hsa-miR-6789-3p, hsa-miR-6790-3p, hsa-miR-6790-5p, hsa-miR-6791-3p, hsa-miR-6791-5p, hsa-miR-6792-3p, hsa-miR-6792-5p, hsa-miR-6794-5p, hsa-miR-6795-5p, hsa-miR-6796-5p, hsa-miR-6797-3p, hsa-miR-6797-5p, hsa-miR-6798-5p, hsa-miR-6799-5p, hsa-miR-6804-5p, hsa-miR-6805-3p, hsa-miR-6805-5p, hsa-miR-6806-3p, hsa-miR-6807-3p, hsa-miR-6807-5p, hsa-miR-6808-5p,
hsa-miR-6809-3p, hsa-miR-6811-3p, hsa-miR-6812-5p, hsa-miR-6814-5p, hsa-miR-6816-3p, hsa-miR-6817-3p, hsa-miR-6817-5p, hsa-miR-6818-3p, hsa-miR-6818-5p, hsa-miR-6819-3p, hsa-miR-6819-5p, hsa-miR-6820-3p, hsa-miR-6821-3p, hsa-miR-6822-5p, hsa-miR-6823-3p, hsa-miR-6823-5p, hsa-miR-6824-3p, hsa-miR-6825-5p, hsa-miR-6828-3p, hsa-miR-6828-5p, hsa-miR-6829-3p, hsa-miR-6830-5p, hsa-miR-6831-3p, hsa-miR-6831-5p, hsa-miR-6832-3p,
hsa-miR-6832-5p, hsa-miR-6833-3p, hsa-miR-6833-5p, hsa-miR-6834-5p, hsa-miR-6836-3p, hsa-miR-6837-5p, hsa-miR-6838-5p, hsa-miR-6840-3p, hsa-miR-6841-5p, hsa-miR-6842-3p, hsa-miR-6843-3p, hsa-miR-6845-5p, hsa-miR-6846-5p, hsa-miR-6847-3p, hsa-miR-6848-3p, hsa-miR-6848-5p, hsa-miR-6849-3p, hsa-miR-6851-5p, hsa-miR-6853-3p, hsa-miR-6853-5p, hsa-miR-6854-5p, hsa-miR-6855-3p, hsa-miR-6855-5p, hsa-miR-6856-5p, hsa-miR-6857-3p,
hsa-miR-6859-5p, hsa-miR-6860, hsa-miR-6861-5p, hsa-miR-6864-3p, hsa-miR-6865-3p, hsa-miR-6866-3p, hsa-miR-6866-5p, hsa-miR-6867-3p, hsa-miR-6867-5p, hsa-miR-6869-3p, hsa-miR-6869-5p, hsa-miR-6870-5p, hsa-miR-6871-3p, hsa-miR-6872-3p, hsa-miR-6873-3p, hsa-miR-6873-5p, hsa-miR-6874-5p, hsa-miR-6875-5p, hsa-miR-6877-3p, hsa-miR-6877-5p, hsa-miR-6878-3p, hsa-miR-6878-5p, hsa-miR-6879-5p, hsa-miR-6880-5p, hsa-miR-6881-3p,
hsa-miR-6882-3p, hsa-miR-6882-5p, hsa-miR-6883-3p, hsa-miR-6883-5p, hsa-miR-6884-3p, hsa-miR-6884-5p, hsa-miR-6885-3p, hsa-miR-6885-5p, hsa-miR-6887-3p, hsa-miR-6887-5p, hsa-miR-6889-3p, hsa-miR-6890-3p, hsa-miR-6891-3p, hsa-miR-6891-5p, hsa-miR-6892-3p, hsa-miR-6893-3p, hsa-miR-6893-5p, hsa-miR-6895-3p, hsa-miR-7-1-3p, hsa-miR-7-2-3p, hsa-miR-7-5p, hsa-miR-708-3p, hsa-miR-708-5p, hsa-miR-7106-5p, hsa-miR-7107-5p,
hsa-miR-7108-5p, hsa-miR-7109-5p, hsa-miR-711, hsa-miR-7110-3p, hsa-miR-7111-5p, hsa-miR-7112-3p, hsa-miR-7113-3p, hsa-miR-7113-5p, hsa-miR-7114-5p, hsa-miR-7150, hsa-miR-7151-3p, hsa-miR-7152-3p, hsa-miR-7152-5p, hsa-miR-7154-3p, hsa-miR-7154-5p, hsa-miR-7158-3p, hsa-miR-7159-3p, hsa-miR-7159-5p, hsa-miR-7160-5p, hsa-miR-7161-5p, hsa-miR-7162-3p, hsa-miR-744-3p, hsa-miR-744-5p, hsa-miR-7515, hsa-miR-758-5p,
hsa-miR-759, hsa-miR-761, hsa-miR-764, hsa-miR-766-3p, hsa-miR-767-5p, hsa-miR-769-3p, hsa-miR-769-5p, hsa-miR-7703, hsa-miR-7706, hsa-miR-7843-3p, hsa-miR-7843-5p, hsa-miR-7844-5p, hsa-miR-7845-5p, hsa-miR-7847-3p, hsa-miR-7849-3p, hsa-miR-7851-3p, hsa-miR-7853-5p, hsa-miR-7854-3p, hsa-miR-7855-5p, hsa-miR-7977, hsa-miR-802, hsa-miR-8052, hsa-miR-8054, hsa-miR-8055, hsa-miR-8056,
hsa-miR-8057, hsa-miR-8059, hsa-miR-8060, hsa-miR-8061, hsa-miR-8062, hsa-miR-8063, hsa-miR-8064, hsa-miR-8066, hsa-miR-8068, hsa-miR-8069, hsa-miR-8070, hsa-miR-8075, hsa-miR-8077, hsa-miR-8078, hsa-miR-8079, hsa-miR-8080, hsa-miR-8082, hsa-miR-8083, hsa-miR-8085, hsa-miR-8086, hsa-miR-8087, hsa-miR-8485, hsa-miR-873-3p, hsa-miR-873-5p, hsa-miR-875-3p,
hsa-miR-875-5p, hsa-miR-876-3p, hsa-miR-877-3p, hsa-miR-877-5p, hsa-miR-885-5p, hsa-miR-887-3p, hsa-miR-887-5p, hsa-miR-888-5p, hsa-miR-889-5p, hsa-miR-890, hsa-miR-891a-3p, hsa-miR-891a-5p, hsa-miR-891b, hsa-miR-892a, hsa-miR-892b, hsa-miR-9-3p, hsa-miR-9-5p, hsa-miR-920, hsa-miR-921, hsa-miR-922, hsa-miR-92a-1-5p, hsa-miR-92a-2-5p, hsa-miR-92a-3p, hsa-miR-92b-3p, hsa-miR-92b-5p,
hsa-miR-93-3p, hsa-miR-93-5p, hsa-miR-935, hsa-miR-936, hsa-miR-939-3p, hsa-miR-939-5p, hsa-miR-940, hsa-miR-941, hsa-miR-942-5p, hsa-miR-944, hsa-miR-95-3p, hsa-miR-95-5p, hsa-miR-9500, hsa-miR-96-5p, hsa-miR-98-3p, hsa-miR-98-5p, hsa-miR-99a-5p, hsa-miR-99b-3p, hsa-miR-99b-5p
